PPP1R42 (Homo sapiens): relations recorded in curated interaction databases

PPP1R42 interacts with NCL (IntAct/BioGRID) [PMID 30021884].